Colon Cancer Liver Metastasis
Homo sapiens, Harmonizome dataset DisGeNET Gene-Disease Associations

Link: https://www.disgenet.org/browser/0/1/0/C0742558
Set type: disease
Association: gene-disease associations curated from genetic association studies
Measurement: genetic association by data aggregation from genome-wide association and other genetic association studies

Genes (12):
- SLC5A5 (solute carrier family 5 member 5)
- PRRX2 (paired related homeobox 2)
- CLEC4G (C-type lectin domain family 4 member G)
- CLEC4M (C-type lectin domain family 4 member M)
- KIF22 (kinesin family member 22)
- CTNNB1 (catenin beta 1)
- IFNG (interferon gamma)
- CCL5 (C-C motif chemokine ligand 5)
- CCL7 (C-C motif chemokine ligand 7)
- OBP2A (odorant binding protein 2A)
- CD274 (CD274 molecule)
- CEACAM5 (CEA cell adhesion molecule 5)
